abnormal spinal cord ventral horn morphology
Mus musculus, Mouse Genome Informatics, Mammalian Phenotype annotations of single-gene genotypes

any structural anomaly of the ventral grey column of the spinal cord

Identifier: MP:0005112
Synonyms: abnormal anterior column morphology; abnormal anterior horn morphology; abnormal ventral horn morphology
Parent terms: is a abnormal spinal cord grey matter morphology
Child terms with annotated genes: decreased spinal cord ventral horn cell number (2)

Genes whose perturbation gives this phenotype (15):
- Pcdhg: Pcdhg<em5Rwb>/Pcdhg<em5Rwb> PMID:31877124; Pcdhg<em41Rwb>/Pcdhg<em41Rwb> PMID:31877124
- Vegfa (vascular endothelial growth factor A): Vegfa<tm2Pec>/Vegfa<tm2Pec> PMID:11381259
- Cdk5 (cyclin dependent kinase 5): Cdk5<tm1Kul>/Cdk5<tm1Kul> PMID:8855328
- Cln8 (CLN8 transmembrane ER and ERGIC protein): Cln8<mnd>/Cln8<mnd> PMID:3783318
- Olig2 (oligodendrocyte transcription factor 2): Olig2<tm1(cre/Esr1*)Htak>/Olig2<tm1(cre/Esr1*)Htak> PMID:12121626
- ag (agitans): ag/ag PMID:13263446
- Ttpa (tocopherol (alpha) transfer protein): Ttpa<tm1Hsz>/Ttpa<tm1Hsz> PMID:11752462
- Kif1b (kinesin family member 1B): Kif1b<tm1Noh>/Kif1b<tm1Noh> PMID:11389829
- Cacna1s (calcium channel, voltage-dependent, L type, alpha 1S subunit): Cacna1s<mdg>/Cacna1s<mdg> PMID:14300096
- Eef1a2 (eukaryotic translation elongation factor 1 alpha 2): Eef1a2<wst>/Eef1a2<wst> PMID:15835265
- Mdga2 (MAM domain containing glycosylphosphatidylinositol anchor 2): Mdga2<Tg(Prnp-PFN1*G118V)838Kiaei>/Mdga2<+> PMID:28040732
- Pitpna (phosphatidylinositol transfer protein, alpha): Pitpna<tm1Vab>/Pitpna<tm1Vab> PMID:12788952; Pitpna<Gt(OST1152)Lex>/Pitpna<Gt(OST1152)Lex> PMID:12788952
- Glrb (glycine receptor, beta subunit): Glrb<spa>/Glrb<spa> PMID:4323808
- Pla2g6 (phospholipase A2, group VI): Pla2g6<tm1Tsu>/Pla2g6<tm1Tsu> PMID:21813701
- Ubap1 (ubiquitin-associated protein 1): Ubap1<em1Yta>/Ubap1<+> PMID:35962060

Further genes annotated to more specific terms (2):
- Dync1h1 (dynein cytoplasmic 1 heavy chain 1)
- Morc2a (microrchidia 2A)
